# CUGGUCU

Organism: Homo sapiens
Source: miEAA, miRBase Seed family mature

microRNAs (1):
- hsa-miR-3663-5p
